CCDC33 (Homo sapiens): relations recorded in curated interaction databases

CCDC33 interacts with ABCF3 (IntAct/BioGRID) [PMID 25416956, 31515488]; ABLIM3 (IntAct/BioGRID) [PMID 25416956, 31515488]; ADAMTS4 (IntAct/BioGRID) [PMID 28514442, 33961781]; AIRIM (BioGRID) [PMID 32296183]; ANKS1A (BioGRID) [PMID 32296183]; AP1M1 (BioGRID) [PMID 32296183]; APP (BioGRID) [PMID 21244100, 21832049]; ARHGEF6 (BioGRID) [PMID 32296183]; ARIH2 (IntAct/BioGRID) [PMID 21516116, 25416956]; ARMC7 (BioGRID) [PMID 25416956, 32296183]; ARNT2 (IntAct/BioGRID) [PMID 24722188]; ATOSB (BioGRID) [PMID 32296183]; B2M (IntAct) [PMID 20064372]; BCCIP (IntAct/BioGRID) [PMID 25416956, 31515488, 32296183]; BLK (IntAct/BioGRID) [PMID 25416956, 31515488, 32296183]; BLZF1 (BioGRID) [PMID 25416956]; BTN2A1 (HPRD) [PMID 16189514]; BYSL (BioGRID) [PMID 25416956]; CABP2 (BioGRID) [PMID 32296183]; CALCOCO2 (IntAct/BioGRID/HPRD) [PMID 16189514]; CAPZB (IntAct/BioGRID) [PMID 30021884]; CCDC102B (BioGRID) [PMID 25416956, 32296183]; CCDC57 (BioGRID) [PMID 32296183]; CCDC6 (BioGRID) [PMID 32296183]; CCDC85B (IntAct/BioGRID/HPRD) [PMID 16189514].
CCDC33 interacts with CCHCR1 (BioGRID) [PMID 32296183]; CCNH (BioGRID) [PMID 25416956]; CDC23 (BioGRID) [PMID 32296183]; CDCA7L (BioGRID) [PMID 25416956]; CDKN2B (BioGRID) [PMID 25416956]; CENPF (IntAct/BioGRID) [PMID 28514442, 33961781]; CENPP (BioGRID) [PMID 25416956, 32296183]; CEP57 (BioGRID) [PMID 23443559]; CFAP206 (BioGRID) [PMID 32296183]; CHCHD3 (BioGRID) [PMID 25416956]; CINP (BioGRID) [PMID 32296183]; CIR1 (BioGRID) [PMID 32296183]; COPRS (BioGRID) [PMID 33961781]; CRYBA2 (BioGRID) [PMID 32296183]; CRYBA4 (IntAct/BioGRID) [PMID 25910212]; CTNNA3 (BioGRID) [PMID 32296183]; DGCR6 (BioGRID) [PMID 24722188]; DIP2A (BioGRID) [PMID 25416956]; DVL2 (IntAct/BioGRID/HPRD) [PMID 16189514]; DVL3 (BioGRID) [PMID 32296183]; EAF1 (IntAct/BioGRID) [PMID 21516116]; EFEMP2 (BioGRID) [PMID 25416956, 32296183]; EHMT2 (IntAct/BioGRID/HPRD) [PMID 16189514]; EMC2 (BioGRID) [PMID 25416956]; EMD (IntAct/BioGRID) [PMID 25416956, 25910212].
CCDC33 interacts with ESRRG (BioGRID) [PMID 32296183]; EXOC8 (BioGRID) [PMID 32296183]; FAM124A (IntAct/BioGRID) [PMID 21516116, 25416956]; FAM161A (BioGRID) [PMID 25416956]; FRS3 (BioGRID) [PMID 32296183]; FSBP (BioGRID) [PMID 16189514]; FXR2 (IntAct/BioGRID/HPRD) [PMID 16189514]; GCC1 (BioGRID) [PMID 32296183]; GNPDA1 (HPRD) [PMID 16189514]; GPANK1 (BioGRID) [PMID 32296183]; GPATCH2L (BioGRID) [PMID 25416956]; GRN (IntAct/BioGRID) [PMID 25416956, 25910212, 32296183]; GYS1 (BioGRID) [PMID 32296183]; HEXIM2 (BioGRID) [PMID 32296183]; HGS (IntAct/BioGRID/HPRD) [PMID 16189514, 32296183]; HNRNPC (IntAct/BioGRID) [PMID 30021884]; HNRNPF (BioGRID) [PMID 21516116, 25416956, 32296183]; HNRNPK (BioGRID) [PMID 25416956, 32296183]; HOOK2 (IntAct/BioGRID/HPRD) [PMID 16189514]; HOXA1 (BioGRID) [PMID 25416956]; HSF2BP (BioGRID) [PMID 32296183]; IL16 (BioGRID) [PMID 32296183]; ING5 (BioGRID) [PMID 25416956]; ITGB1BP1 (BioGRID) [PMID 32296183]; KANK2 (BioGRID) [PMID 25416956, 32296183].
CCDC33 interacts with KCTD19 (BioGRID) [PMID 25416956]; KCTD9 (BioGRID) [PMID 25416956]; KDM1A (BioGRID) [PMID 32296183]; KHDRBS3 (IntAct/BioGRID) [PMID 10688190, 16189514, 19447967]; KIFC3 (BioGRID) [PMID 25416956]; KLHL15 (BioGRID) [PMID 33961781]; KLHL38 (BioGRID) [PMID 32296183]; KXD1 (IntAct/BioGRID/HPRD) [PMID 16189514]; L3MBTL2 (BioGRID) [PMID 32296183]; LDOC1 (BioGRID) [PMID 25416956]; LMO1 (BioGRID) [PMID 32296183]; LMO2 (BioGRID) [PMID 25416956, 32296183]; LMO3 (BioGRID) [PMID 25416956]; LNX1 (BioGRID) [PMID 32296183]; MAGED1 (IntAct/BioGRID) [PMID 25416956, 31515488]; MAGOHB (BioGRID) [PMID 32296183]; MAPK9 (BioGRID) [PMID 25416956]; MDFI (IntAct/BioGRID) [PMID 10688190, 19447967]; MFAP1 (BioGRID) [PMID 32296183]; MID2 (BioGRID) [PMID 32296183]; MIPOL1 (BioGRID) [PMID 25416956]; MISP (BioGRID) [PMID 32296183]; MKRN3 (BioGRID) [PMID 32296183]; MLH1 (IntAct/BioGRID) [PMID 25910212, 27229929, 32296183]; MOS (BioGRID) [PMID 25416956].
CCDC33 interacts with NAB2 (BioGRID) [PMID 25416956]; NCK2 (BioGRID) [PMID 25416956, 32296183]; NDOR1 (IntAct/BioGRID) [PMID 25416956, 31515488]; NECAB2 (BioGRID/HPRD) [PMID 16189514]; NEFL (BioGRID) [PMID 26871637]; NINL (IntAct/BioGRID) [PMID 16189514]; NME7 (BioGRID) [PMID 32296183]; OSGIN1 (BioGRID) [PMID 25416956]; OSTF1 (BioGRID) [PMID 32296183]; PARP2 (IntAct) [PMID 21812934]; PCSK5 (BioGRID) [PMID 32296183]; PID1 (BioGRID) [PMID 25416956]; PIK3R3 (IntAct/BioGRID) [PMID 25814554]; PIN1 (BioGRID) [PMID 25416956, 32296183]; PLA2G6 (BioGRID) [PMID 32296183]; PLSCR1 (IntAct/BioGRID/HPRD) [PMID 16189514]; PNMA1 (BioGRID) [PMID 25416956]; PNMA2 (BioGRID) [PMID 25416956]; POLR1C (BioGRID) [PMID 25416956, 32296183]; PPP2R3C (IntAct/BioGRID) [PMID 21516116, 25416956]; PRKAA2 (BioGRID) [PMID 32296183]; PRKAB2 (IntAct/BioGRID) [PMID 21516116, 24722188, 25416956, 31515488, 32296183]; PRMT5 (IntAct/BioGRID) [PMID 28514442, 33961781]; PRPF31 (IntAct/BioGRID) [PMID 25910212, 32296183]; PTGER3 (BioGRID) [PMID 25416956].
CCDC33 interacts with PTK6 (IntAct/BioGRID) [PMID 25416956, 31515488]; QARS1 (BioGRID) [PMID 32296183]; RAD51D (IntAct/BioGRID) [PMID 25910212, 32296183]; RAD54B (IntAct/BioGRID/HPRD) [PMID 16189514]; RBMX (IntAct/BioGRID/HPRD) [PMID 16189514]; RHOXF2 (IntAct/BioGRID) [PMID 10688190, 19447967]; RNF6 (BioGRID) [PMID 26871637]; SCNM1 (BioGRID) [PMID 25416956]; SMAD3 (IntAct/BioGRID) [PMID 25416956, 25910212, 31515488, 32296183]; SMARCB1 (IntAct/BioGRID) [PMID 27229929]; SMARCD1 (BioGRID) [PMID 32296183]; SMYD1 (BioGRID) [PMID 32296183]; SPAG5 (BioGRID) [PMID 25416956]; SPG21 (BioGRID) [PMID 25416956]; STK16 (IntAct/BioGRID) [PMID 21516116, 25416956]; STX11 (BioGRID) [PMID 25416956]; SYT17 (BioGRID) [PMID 32296183]; TASOR2 (BioGRID) [PMID 32296183]; TCEANC (BioGRID) [PMID 32296183]; TGFB1 (BioGRID) [PMID 25416956]; TMCC2 (BioGRID) [PMID 25416956]; TNS2 (BioGRID) [PMID 32296183]; TOR1B (BioGRID) [PMID 33961781]; TRAF2 (IntAct/BioGRID/HPRD) [PMID 16189514]; TRIB2 (BioGRID) [PMID 33961781].
CCDC33 interacts with TRIM23 (BioGRID) [PMID 32296183]; TRIM37 (IntAct/BioGRID) [PMID 10688190, 19447967]; TRIM42 (BioGRID) [PMID 25416956]; TRIM59 (BioGRID) [PMID 32296183]; TSC22D4 (IntAct/BioGRID/HPRD) [PMID 16189514]; TSEN15 (BioGRID) [PMID 32296183]; TSGA10 (BioGRID) [PMID 25416956]; TTC19 (IntAct/BioGRID) [PMID 25416956, 31515488]; TUFT1 (BioGRID) [PMID 25416956]; TXK (BioGRID) [PMID 32296183]; TXLNA (BioGRID) [PMID 32296183]; UBASH3A (BioGRID) [PMID 32296183]; UBASH3B (IntAct/BioGRID) [PMID 28514442, 33961781]; UBE2O (IntAct/BioGRID) [PMID 28514442]; UBQLN4 (IntAct/BioGRID/HPRD) [PMID 16713569]; USHBP1 (IntAct/BioGRID/HPRD) [PMID 16189514, 32296183]; VPS52 (BioGRID) [PMID 25416956]; WT1 (IntAct/BioGRID) [PMID 27229929]; YES1 (BioGRID) [PMID 32296183]; ZBTB8A (IntAct/BioGRID) [PMID 16189514, 25416956]; ZBTB8B (HPRD) [PMID 16189514]; ZGPAT (BioGRID) [PMID 25416956, 26871637]; ZNF330 (BioGRID) [PMID 32296183]; ZNF572 (BioGRID) [PMID 25416956]; ZNF688 (BioGRID) [PMID 26871637].
CCDC33 interacts with ZNF76 (BioGRID) [PMID 32296183]; ZNF785 (BioGRID) [PMID 26871637]; ZNRD2 (IntAct/BioGRID/HPRD) [PMID 16189514].